ABLIM2 (Homo sapiens): relations recorded in MSigDB transcription factor motif sets

ABLIM2 has its expression controlled by ATF3; NF1; POU6F1.